caulonema
Homo sapiens, Harmonizome dataset TISSUES Text-mining Tissue Protein Expression Evidence Scores

The secondary, bud-generating part of the filamentous moss protonema, typically reddish-brown, having few chloroplasts and consisting of long cells with oblique end walls. (BRENDA Tissue and Enzyme Source Ontology, BTO_0000317)

Set type: tissue
Association: protein-tissue associations from automated text-mining of biomedical literature
Measurement: association by text-mining

Genes (10):
- STPG1 (sperm tail PG-rich repeat containing 1)
- HTATIP2 (HIV-1 Tat interactive protein 2)
- ACTR2 (actin related protein 2)
- PSMD4 (proteasome 26S subunit ubiquitin receptor, non-ATPase 4)
- ARPC3 (actin related protein 2/3 complex subunit 3)
- MYB (MYB proto-oncogene, transcription factor)
- CALM3 (calmodulin 3)
- CALM2 (calmodulin 2)
- CALM1 (calmodulin 1)
- HK1 (hexokinase 1)
